# acyltransferase activity, transferring groups other than amino-acyl groups

Organism: Danio rerio
Source: Gene Ontology annotations
Aspect: molecular function
Evidence codes: IBA biological aspect of ancestor; IDA direct assay; IEA electronic annotation; ISS sequence or structural similarity

Catalysis of the transfer of an acyl group, other than amino-acyl, from one compound (donor) to another (acceptor).

Genes annotated directly (5):
- mboat7 (membrane bound O-acyltransferase domain containing 7): enables, ISS
- si:ch73-106k19.2 (si:ch73-106k19.2): enables, IEA; IBA
- si:dkey-76k16.6 (si:dkey-76k16.6): enables, IEA; IBA
- zdhhc3a (zDHHC palmitoyltransferase 3a): enables, IDA PMID:28167757
- zdhhc7 (zDHHC palmitoyltransferase 7): enables, IDA PMID:28167757

Genes annotated directly: enables, IEA (41):
nat9 dgat1b gpat3 lpcat4 lpcat2 naa50 osgep naa20 oacyl agpat9l kat14 naa80 naa60 elp3 sat2a.1 nat8 nat14 mogat3a dgat2 lcat sat2b oxsm gnpat soat1 aspnat
gnpat2 osgepl1 kat2a naa30 mogat2 pla2g15 soat2 gpat2 nat16l nat16 gpam acat1 lpcat1 naa40 kat2b nat8l2

Genes annotated directly: enables, IBA (4):
- plaat1 (phospholipase A and acyltransferase 1)
- plaat1l.1 (phospholipase A and acyltransferase 1l.1)
- plaat1l.2 (phospholipase A and acyltransferase 1l.2)
- rarres3 (retinoic acid receptor responder 3)

Further genes annotated to more specific terms (109):
zdhhc20b, alas2, si:ch211-256m1.8, zdhhc12b, si:dkeyp-50b9.1, sirt3, zdhhc2, zdhhc5b, pafah1b3, zdhhc23a, lclat1, sptssa, casd1, elovl8b, elovl6, si:dkey-103i16.6, sirt1, sirt2, zdhhc18b, lratb.1, taf1, abhd5a, zdhhc16a, zdhhc6, fasn,
lpcat3, mboat4, si:dkey-30k22.5, zdhhc20a, sirt5, zdhhc24, abhd4, cers4a, cers3a, pigw, zdhhc13, porcn, elovl7a, zdhhc23b, agpat4, zdhhc12a, kat6b, si:rp71-1f1.4, elovl1b, cpt1b, mcm3ap, chatb, gtf3c4, cers3b, cers1,
kat8, agpat5, tafazzin, si:dkey-78a14.4, nmt1b, aldh7a1, kat5b, ncoa3, pdhx, ep300b, zdhhc18a, si:rp71-1f1.6, zdhhc11, esco2, im:6904045, elovl2, sptlc2a, zdhhc21, cpt1ab, kat6a, pks1, zdhhc14, cers4b, abhd8a, cpt1aa,
hhat, atat1, ep300a, si:rp71-1f1.5, mcat, zdhhc22, zdhhc8b, esco1, zdhhc9, lrata, fasn2, nmt2, cratb, sptssb, meaf6, crebbpb, abhd5b, tlcd3ba, zdhhc1, cpt2, cers2b, sptlc3, lipt2, zdhhc16b, gcat,
agpat3, zdhhc17, crebbpa, im:6906574, sirt7, chata, cers6, si:ch211-223a10.1, zdhhc5a

Identifier: GO:0016747
Synonyms: transferase activity, transferring acyl groups other than amino-acyl groups
Parent terms: is a acyltransferase activity
Child terms with annotated genes: acetyl-CoA C-acyltransferase activity (1); fatty acid synthase activity (1); 3-oxoacyl-[acyl-carrier-protein] synthase activity (4); glycerol-3-phosphate O-acyltransferase activity (3); phosphatidylcholine-sterol O-acyltransferase activity (1); sterol O-acyltransferase activity (2); fatty acid elongase activity (5); carnitine O-acyltransferase activity (6); acetyltransferase activity (57); palmitoyltransferase activity (36); acylglycerol O-acyltransferase activity (13); serine O-acyltransferase activity (1); malonyltransferase activity (4); succinyltransferase activity (1); myristoyltransferase activity (7); protein-cysteine S-acyltransferase activity (27); glucosaminyl-phosphatidylinositol O-acyltransferase activity (1); lipoyl(octanoyl) transferase activity (1); plasmalogen synthase activity (2); phosphatidylcholine-retinol O-acyltransferase activity (3); 1-acylglycerophosphocholine O-acyltransferase activity (6); 1-alkylglycerophosphocholine O-acyltransferase activity (2); retinol O-fatty-acyltransferase activity (1); sphingosine N-acyltransferase activity (8); tRNA N(6)-L-threonylcarbamoyladenine synthase activity (2); lysophospholipid acyltransferase activity (14); peptide N-succinyltransferase activity (1); peptide glutaryltransferase activity (1); protein N-acyltransferase activity (25); NAD-dependent protein demyristoylase activity (1); NAD-dependent protein depalmitoylase activity (1); NAD-dependent protein lysine deacylase activity (7); palmitoleoyltransferase activity (1)
